Organism: Homo sapiens
Source: Probes & Drugs

Targets (77):
- EDNRB (endothelin receptor type B): biochemical pActivity 6.0
- CACNG1 (calcium voltage-gated channel auxiliary subunit gamma 1): biochemical pActivity 6.0
- AP4S1 (adaptor related protein complex 4 subunit sigma 1): biochemical pActivity 6.0
- OPRK1 (opioid receptor kappa 1): biochemical pActivity 6.0
- DRD1 (dopamine receptor D1): biochemical pActivity 6.0
- CNR1 (cannabinoid receptor 1): modulator, antagonist; biochemical pActivity 8.46; drug target
- TACR3 (tachykinin receptor 3): biochemical pActivity 6.0
- CLCN1 (chloride voltage-gated channel 1): biochemical pActivity 6.0
- NPY2R (neuropeptide Y receptor Y2): biochemical pActivity 6.0
- SST (somatostatin): biochemical pActivity 6.0
- KCNA1 (potassium voltage-gated channel subfamily A member 1): biochemical pActivity 6.0
- HTR4 (5-hydroxytryptamine receptor 4): biochemical pActivity 6.0
- CYSLTR1 (cysteinyl leukotriene receptor 1): biochemical pActivity 6.0
- DRD5 (dopamine receptor D5): biochemical pActivity 6.0
- KCNMB1 (potassium calcium-activated channel subfamily M regulatory beta subunit 1): biochemical pActivity 6.0
- GABRA1 (gamma-aminobutyric acid type A receptor subunit alpha1): biochemical pActivity 6.0
- VIP (vasoactive intestinal peptide): biochemical pActivity 6.0
- AGTR1 (angiotensin II receptor type 1): biochemical pActivity 6.0
- LTB4R2 (leukotriene B4 receptor 2): biochemical pActivity 6.0
- P2RX1 (purinergic receptor P2X 1): biochemical pActivity 6.0
- NTS (neurotensin): biochemical pActivity 6.0
- CHRM2 (cholinergic receptor muscarinic 2): biochemical pActivity 6.0
- ADORA3 (adenosine A3 receptor): biochemical pActivity 6.0
- PTGS1 (prostaglandin-endoperoxide synthase 1): biochemical pActivity 6.0
- HTR1D (5-hydroxytryptamine receptor 1D): biochemical pActivity 6.0
- ADRB2 (adrenoceptor beta 2): biochemical pActivity 6.0
- ADRA2A (adrenoceptor alpha 2A): biochemical pActivity 6.0
- GRIN1 (glutamate ionotropic receptor NMDA type subunit 1): biochemical pActivity 6.0
- NPY1R (neuropeptide Y receptor Y1): biochemical pActivity 6.0
- ADRA1A (adrenoceptor alpha 1A): biochemical pActivity 6.0
- NR3C1 (nuclear receptor subfamily 3 group C member 1): biochemical pActivity 6.0
- SCN1A (sodium voltage-gated channel alpha subunit 1): biochemical pActivity 6.0
- GRIA3 (glutamate ionotropic receptor AMPA type subunit 3): biochemical pActivity 6.0
- ADRB1 (adrenoceptor beta 1): biochemical pActivity 6.0
- DRD2 (dopamine receptor D2): biochemical pActivity 6.0
- TACR2 (tachykinin receptor 2): biochemical pActivity 6.0
- GRIK1 (glutamate ionotropic receptor kainate type subunit 1): biochemical pActivity 6.0
- HTR7 (5-hydroxytryptamine receptor 7): biochemical pActivity 6.0
- ADRA2B (adrenoceptor alpha 2B): biochemical pActivity 6.0
- NISCH (nischarin): biochemical pActivity 6.0
- GRPR (gastrin releasing peptide receptor): biochemical pActivity 6.0
- GAL (galanin and GMAP prepropeptide): biochemical pActivity 6.0
- ADRA2C (adrenoceptor alpha 2C): biochemical pActivity 6.0
- ADORA2A (adenosine A2a receptor): biochemical pActivity 6.0
- CALCA (calcitonin related polypeptide alpha): biochemical pActivity 6.0
- AGTR2 (angiotensin II receptor type 2): biochemical pActivity 6.0
- HTR2A (5-hydroxytryptamine receptor 2A): biochemical pActivity 6.0
- EDNRA (endothelin receptor type A): biochemical pActivity 6.0
- CHRM5 (cholinergic receptor muscarinic 5): biochemical pActivity 6.0
- HTR2C (5-hydroxytryptamine receptor 2C): biochemical pActivity 6.0
- HRH3 (histamine receptor H3): biochemical pActivity 6.0
- MTNR1A (melatonin receptor 1A): biochemical pActivity 6.0
- OPRM1 (opioid receptor mu 1): biochemical pActivity 6.0
- DRD3 (dopamine receptor D3): biochemical pActivity 6.0
- DRD4 (dopamine receptor D4): biochemical pActivity 6.0
- AVPR2 (arginine vasopressin receptor 2): biochemical pActivity 6.0
- HRH2 (histamine receptor H2): biochemical pActivity 6.0
- HTR5A (5-hydroxytryptamine receptor 5A): biochemical pActivity 6.0
- PTAFR (platelet activating factor receptor): biochemical pActivity 6.0
- HTR1B (5-hydroxytryptamine receptor 1B): biochemical pActivity 6.0
- HRH1 (histamine receptor H1): biochemical pActivity 6.0
- P2RY1 (purinergic receptor P2Y1): biochemical pActivity 6.0
- CNR2 (cannabinoid receptor 2): antagonist; biochemical pActivity 6.35
- HTR3A (5-hydroxytryptamine receptor 3A): biochemical pActivity 6.0
- CACNA1C (calcium voltage-gated channel subunit alpha1 C): biochemical pActivity 6.0
- CHRM1 (cholinergic receptor muscarinic 1): biochemical pActivity 6.0
- ADAM17 (ADAM metallopeptidase domain 17): biochemical pActivity 6.0
- ADORA1 (adenosine A1 receptor): biochemical pActivity 6.0
- CCKBR (cholecystokinin B receptor): biochemical pActivity 6.0
- CHRM4 (cholinergic receptor muscarinic 4): biochemical pActivity 6.0
- CHRM3 (cholinergic receptor muscarinic 3): biochemical pActivity 6.0
- TACR1 (tachykinin receptor 1): biochemical pActivity 6.0
- CACNA1B (calcium voltage-gated channel subunit alpha1 B): biochemical pActivity 6.0
- TSPOAP1 (TSPO associated protein 1): biochemical pActivity 6.0
- KCNJ1 (potassium inwardly rectifying channel subfamily J member 1): biochemical pActivity 6.0
- SCN2A (sodium voltage-gated channel alpha subunit 2): biochemical pActivity 6.0
- NMBR (neuromedin B receptor): biochemical pActivity 6.0

Compound: SURINABANT
